# Endocrine and other factor-regulated calcium reabsorption

Organism: Homo sapiens
Source: miEAA, miRPathDB KEGG mature

microRNAs (5):
- hsa-miR-199a-5p
- hsa-miR-4746-3p
- hsa-miR-4999-5p
- hsa-miR-6073
- hsa-miR-941
